Organism: Homo sapiens
Source: miEAA, miRTarBase mature

microRNAs (54):
hsa-miR-6826-3p hsa-miR-6792-3p hsa-miR-4709-3p hsa-miR-133a-5p hsa-miR-4685-3p hsa-miR-1277-5p hsa-miR-7110-3p hsa-miR-4691-5p hsa-miR-410-3p hsa-miR-1238-3p hsa-miR-6085 hsa-miR-8485 hsa-miR-190a-3p hsa-miR-6813-5p hsa-miR-4530 hsa-miR-4469 hsa-miR-5193 hsa-miR-3663-5p hsa-miR-922 hsa-miR-4287 hsa-miR-6892-3p hsa-miR-6856-5p hsa-miR-6131 hsa-miR-4448 hsa-miR-6769b-3p
hsa-miR-4283 hsa-miR-3126-3p hsa-miR-6848-3p hsa-miR-2276-5p hsa-miR-6867-3p hsa-miR-6873-3p hsa-miR-660-3p hsa-miR-1298-3p hsa-miR-6749-3p hsa-miR-642a-5p hsa-miR-4699-5p hsa-miR-5011-5p hsa-miR-6768-5p hsa-miR-377-3p hsa-miR-6843-3p hsa-miR-423-5p hsa-miR-6722-5p hsa-miR-6895-3p hsa-miR-342-3p hsa-miR-7113-3p hsa-miR-3124-3p hsa-miR-5196-3p hsa-miR-6758-5p hsa-miR-6817-3p hsa-miR-3184-5p
hsa-miR-670-3p hsa-miR-4723-3p hsa-miR-138-5p hsa-miR-3183

microRNA set: GRID1
